GO term: CTP catabolic process
Species: Mus musculus
Database: Gene Ontology annotations
Description: The chemical reactions and pathways resulting in the breakdown of CTP, cytidine 5'-triphosphate.
Identifier: GO:0006254
Synonyms: CTP breakdown; CTP catabolism; CTP degradation; CTP hydrolysis
Parent terms: is a nucleoside triphosphate catabolic process; is a pyrimidine ribonucleoside triphosphate catabolic process; is a pyrimidine ribonucleotide catabolic process; is a CTP metabolic process
Aspect: biological process
Evidence codes: IEA electronic annotation; ISO sequence orthology; ISS sequence or structural similarity

Genes annotated directly (1):
- Entpd7 (ectonucleoside triphosphate diphosphohydrolase 7): involved in, ISS; IEA; ISO
